Organism: Schizosaccharomyces pombe
Source: Gene Ontology annotations
Aspect: biological process
Evidence codes: IBA biological aspect of ancestor

Genes annotated directly (1):
- sei1 (seipin): involved in, IBA

Further genes annotated to more specific terms (7):
psd2, bbl1, plh1, fit1, dga1, are1, are2

GO term: lipid droplet organization
A process that is carried out at the cellular level which results in the assembly, arrangement of constituent parts, or disassembly of a lipid particle.
Identifier: GO:0034389
Synonyms: adiposome organization; lipid body organization; lipid particle organisation; lipid particle organization
Parent terms: is a organelle organization
Child terms with annotated genes: lipid droplet formation (8)
